TTBK1 (tau tubulin kinase 1)
Homo sapiens, KEA3, STRING library

Content: functional partners from STRING

Associated proteins (1370):
PHYHIPL LAMP5 PIP5KL1 RBFOX3 EPHA6 CHRM1 GABRA4 SLC2A13 ILKAP FYN GNAO1 RGS16 HEY2 BRINP2 ATP6V1G2 GALNT8 STMN2 CRYAB CDK14 SPARCL1 CARTPT PRKCG SYN2 LRTM2 ARNT2
CENPA PPP2CA CKMT1B PPIL6 WSCD2 SETSIP UBR1 H4C11 FAM181A FHL5 RNF19A C1QTNF4 MAST2 NRG3 FGF14 CEP152 SCGN TCEAL7 LRRTM1 TTYH2 SAMD14 RPS20 BHLHE40 CAMK4 DLGAP1
TUBA1A MTSS1 DDX52 SORCS3 EIF6 HELT RIMS3 MAGEE2 ADARB2 CORO2B H3C4 NCAM1 MYRIP CIBAR1 SEC23A MAPK8IP1 TMEM178A EEF1A2 CAPN1 LONRF2 PSEN1 TTLL6 PPP5D1P CHD5 HES6
KCNJ10 PRKACB FAM135B SOX8 RGS13 WASHC4 CALY AKAP7 NETO1 GAS7 CDH20 RAPGEF2 PLCH1 YIPF3 POU3F4 TSC22D1 SLX4IP MAPK11 MON1A MAST1 LHFPL3 PCBP4 REEP1 PPIG GEMIN8
CHRNB3 BMX PPP1CA RIOK1 CHEK1 P2RY8 H4C14 TBC1D5 WDR64 CSN1S1 NEK2 CSNK2A2 FUS GABRB1 VPS26A B3GAT1 BEX1 CCKBR SMIM43 SHC2 GRIN2A GRIK5 DYNC1I1 CHGA NOS1AP
PCLO PLCXD3 SH3GL2 POLR3A CHRD TMEM196 FBXW11 ACSL6 NRXN3 SCAMP5 RGS11 PVALB PPIAL4A GDAP1L1 DZIP1 PPIA CHST11 ITSN1 SEPTIN4 SLC6A12 PPP2CB CHRNA4 TCEAL2 SYT12 GFRA2
PRKCZ PDYN DDX4 TMEM151B HES2 RABEPK GAD2 EIF3B PPP2R5B RPS3 GPR6 SCRT1 AXIN1 HTR2C CALN1 AP1B1 TMEFF2 STMN4 SYNDIG1 H4C13 PDZD4 BMAL1 ANKLE2 PCSK1N INPP5J
TMEM132C NXPH1 PKN2 TUBB8B RHBDL3 SGK3 SLC22A2 PSD ELAVL2 TMEM63C PDIA2 MON1B GPR88 CTNNB1 PPIAL4F GRIA3 SLC2A6 EPN2 PPP6R3 MPPED1 KRT222 EIF2AK1 UNCX DRP2 SEPTIN5
SPOCK2 EPHA7 CBLN4 PTPRN TOGARAM1 APBA1 NLE1 VSTM2A CRY2 CEP83 B4GALNT1 SLC45A1 RASGEF1C GABRA6 PRKCE TMEM178B DUSP9 PER3 CSRNP3 ATCAY RALYL OLIG2 PHF1 NPY2R CPLX2
TNPO1 DLGAP2 PCDHB11 CCP110 KCTD8 PKN1 MAP3K10 CHST1 NGB CUX2 ABCA2 CCK TMEM179 XKR7 ACKR1 PPID NOB1 KCNK9 ARHGDIG STX1B PLXNB3 EPHA10 ARPP21 SLCO1C1 SOWAHA
SCN1A DDX59 CAMKK1 NCOA3 H3-3B OPALIN CA11 MAPRE3 KLHDC2 CAPN11 DDX54 DDX31 RGS20 CACNA1I SLC2A12 GAP43 ANK2 TIA1 TPPP SERTM1 BCAS1 PPP2R2C TRIB2 VPS26B DPP6
RGS3 SAR1B DDX55 SYNGAP1 CEP350 BTRC HNRNPA3 DBF4B TPO SLC22A7 GRIK3 HPCAL4 ANO8 RTP5 CPNE6 TUBA8 NEUROD6 ZDHHC22 SLITRK2 SEZ6 CLOCK KIF2A SPOCK3 PLEKHO2 PPP2R5D
PTPN5 ZNF423 REEP2 CTNNA3 SLC32A1 KIF3A GAL3ST3 BANF2 CADM2 DDX10 PRR18 DSEL PPFIA2 LMTK3 NMNAT2 SNCB PBX3 HES7 NF2 TAB1 PCDHA3 TUBA3E ENOPH1 RASD1 FEZF2
SLC12A5 SERP2 H3-7 TRIM2 PPP6R2 GHRHR SYT14 PTPRD SLC6A5 CDK8 GRID2IP KCNH8 DVL1 ABCC12 MAP1B SHISA6 SCG2 GAD1 RIPPLY2 PCDH8 BANF1 CNTFR POLR3E PTH1R CHGB
ADAP1 FEZ1 SLC1A2 RFX4 RAB3A KIF5A ATP8A2 SLC22A17 CDK1 ADGRF4 VRK2 CNTN6 AGAP2 SYT4 GABRD CA10 NOL4 PLCH2 SPHKAP HCN2 LRRTM3 NTM SVOP VIPR1 HRH3
GPRC5B ASPHD1 CPLX1 ELP3 PPP6C UNC13A NTRK2 ADAM11 APC2 RGS10 ABCB5 NWD2 TCEAL5 CEP97 CNBD2 LATS1 MARK1 PPFIA4 TUBB4A TUBA4A H3-3A LRRC3B CRIP3 ZCCHC12 TRIM9
KLHDC8A SEZ6L PIP4K2A MAPK8IP2 H3C11 DGKI KIF1B AP2B1 ACTL6B TUBE1 NUP107 GAK PIRT LGI3 ASTN1 GRM1 SEPTIN3 PSD2 DPH3 PRKAR2B GPR149 CIBAR2 STXBP1 PNMA8A H3C2
PPEF1 RAB12 HEY1 TUBD1 SYK H4C15 PPIL2 CADPS CPNE4 STXBP5L NXPH3 RPRML CHL1 NKTR EPHA5 H3C14 KCNS1 RNASEL PLEKHB1 PI4KB TUBA3C CSPG5 WASF3 TMEM59L POLR1A
CWC27 UBQLN2 CDAN1 GNAZ C6orf141 LRRC4B CORO7 CTXN3 RAB6B YPEL4 ENO2 H3C1 TUBB2A FGF3 SLC8A2 KIF25 GNB1 DLG2 NPAS2 CCDC184 C1QL2 ELAVL4 TMEM130 TROAP SLC22A6
CAPN8 CDK5R2 ANK3 HSF5 UNC5A LEKR1 PCDHGC4 ZNF671 PRR35 DSCAM PIANP PPIL4 PCDHGC5 NRXN2 CHRNA2 PPP5C LSM8 DDX5 PHYHIP CNKSR2 FER TAFA1 RGS5 RBM14-RBM4 KCNA2
LMAN1L E2F7 NCAN RYR2 NAPB CAPN6 ADCYAP1R1 KCND2 CACNG7 PTPRZ1 ANO3 TARDBP PEX5L LATS2 ARNT DYNC1LI2 SAE1 NACAD C2CD3 GPIHBP1 JPH3 MAGI2 TOMM22 KIF5B PTGDS
CDH10 PPM1K TUBA1C BRSK2 SLC6A13 FBXO42 CLTCL1 DVL3 RAP1GAP PKN3 NCAM2 TUBB OLFM1 ADORA1 TUBB4B SHANK1 GABRA2 VWC2L GABRG1 UBXN7 HPCA ERMN CSNK2B DLG4 NDRG4
SCN3A GABRB2 PMP2 LRFN2 SYT13 DBF4 HHATL RIT2 IP6K3 BHLHE41 KCNIP1 GPR162 ADCY1 SCRT2 BAALC SEC24A FUCA2 RIMS1 PRKAR2A TTYH1 RGS14 ERC2 PPP1R1B ATP1A3 KCNS2
SRRM3 RIMBP2 CELSR3 DSCAML1 KALRN H3C6 PPM1B BARHL2 CACNA1E KCNH3 BTBD17 NFYB OLIG1 EMCN KTI12 KNDC1 EMX1 TAGLN3 HNRNPA1 PPP1CC KNCN IQSEC3 NCAPH PNO1 AXIN2
GABRQ DUSP7 FAM107A H3-5 GNB2 OR14I1 RAP2B SCG3 KLF12 RASA1 LYNX1 DAG1 NEK9 CLVS2 RGP1 TMEM151A IGSF21 SNX9 RASAL2 C2CD4C SLC5A11 NEFH GALNT17 DNAJC6 SLC25A18
CDK15 CEP164 DSE FBXL7 SGK2 PRKD2 SHC3 GABRA5 SYP LRRK2 TUBG1 CHN1 PCYT1B SLITRK3 CTNNA2 KLC1 PPP2R5A SULT4A1 PATL2 SYN1 PLXNA2 CAMK1G HAPLN2 NUP62 DNER
PPM1F SIPA1L1 PPP6R1 GPM6B NECAB2 PRKACA GSK3B MARCHF11 PPP1CB PCYT2 KCNQ3 CBLN1 SYT11 NSMAF SPATA20 TNS2 DACT2 PGBD5 GPR179 PNCK CKAP5 RGS12 PARD6A BRSK1 CLK2
H3C7 H3C12 RPH3A KCTD17 CAPN3 UNC79 STX3 NGEF DUSP26 SEC23B NLGN3 CACNB3 APLP1 ITFG1 DDX17 MGAT3 KIF11 DDX1 SGIP1 VPS16 USP8 TUBB6 KIF3C ELP1 SRCIN1
KCNA4 CADM3 ZDHHC11B CLSPN DIPK1C ABCG4 NAP1L3 TUBA3D STAC2 KIF1A YME1L1 OPCML CNTNAP4 RAPGEF4 SLC6A11 PPIH DDX3X LINGO1 MOB1A ATP4A CALM1 GDF1 NYAP1 PCP4L1 DLGAP3
GALNT13 GFAP DNAAF9 H4C1 PRRT2 RANBP2 AMER2 LGI4 GZMK TSPYL5 CDH22 DPYSL2 SLC22A16 GTF2IRD1 KBTBD11 HTR1E SSTR4 RAI14 VAPB CHKA SHKBP1 GNB5 SEC24C PIKFYVE CELF3
CRTAC1 DCP2 CHEK2 FGF1 CELF5 ABL1 ABLIM2 CNIH2 RSPO2 HS3ST4 GPR153 TMEM240 ST8SIA3 TRMT112 C12orf56 VWA5B2 FES GRIA4 CRYM GRIA2 TSPYL2 PRKAR1A PHRF1 ABCB1 SPTBN2
DDX51 CASKIN1 CSNK2A3 AQP1 ADCY5 LTV1 TSPYL6 APLNR UBE2QL1 LPIN3 ALYREF PTPRT TUBA1B GPR158 PCDHB14 RBM4B PGK2 PPM1E PCDHA6 RGS17 PNPLA7 SLC22A15 NUP205 FBLL1 RAB33A
CPLX3 RGS21 PPEF2 TLK1 PPP3CA CSNK2A1 TUBB8 PP2D1 PPP3CB SLC24A2 KCNH1 HES4 GRIN2B ZNF488 VANGL1 EIF2AK4 GLI3 CACNG3 RPAP3 CRMP1 SLAIN1 DDX6 TNNI3K KCTD16 TLK2
NRXN1 CEP104 KIF21A PASK ACHE PER1 KCNJ4 GOLGA6L2 CDK18 SCN4B CPAP PLCL1 PCDHA1 XPNPEP3 FUT9 TMEM278 SLC17A6 SNPH DDX21 KIFAP3 NEFL KCND3 GPM6A CAMK2B TAC1
WASHC5 MOG PNMA3 SNAP91 ADD3 KCNJ9 HSPA12A GALNT9 MAPK4 GNG3 ANKRD34C ZNF672 DAO CAPN13 ATP1A2 AZIN2 CAPN5 ABCA3 LCNL1 HFE VANGL2 SOHLH1 ABCB4 EPHB3 MAP3K9
BRINP3 PAQR6 SNAP25 RGS1 RGS7BP ATF1 CTNND2 PRKD3 PCDHGB2 DAB2IP CAPN15 SLC22A31 KCNK4 SEC24B PTPRN2 DPYS FA2H MACO1 SPPL2C KLHL1 CORIN CEND1 RNF112 VSNL1 ITSN2
CRIP2 PNMA8B SV2A KCNIP2 SEC31A MAP6 USO1 COIL SLC25A17 RGS8 OPTN TUBB1 GSK3A CDK6 SYNPR FAT3 CDK5R1 PREB ELMOD1 SCN2B ENHO CTXN1 FBXO2 PABPC1L2B TSPYL4
ATP1B2 H4C9 H4C7 PEG3 CELF4 CAPN9 SPG11 NPTXR CACNA1G CDK16 BCAN HTR1A BMAL2 HES1 SLITRK1 G3BP1 CACNA1B ATR CMTM5 CAPN2 GNB3 ERI1 ATP9A ANKRD24 H3C10
DCTN4 KIFC2 RASAL3 ACAP3 SYT1 BYSL DOCK3 FOXG1 PRRT1 SEC24D TRIM67 ELAVL3 RUNDC3A KSR2 KCNC2 SOD1 CNR1 EPHB1 MOBP FAM43B ARHGEF25 SLC22A23 PCNA NELL1 H4C3
TMEM235 YWHAQ TGFBRAP1 AQP4 SLC22A8 MYT1 OSBPL6 CDK17 C9orf72 KLHL32 CLEC2L SPTBN4 HEYL WDR62 ASPNAT TPR GRIA1 ABCB11 PRKAR1B PPM1D STK32C DDN RAB9B KLHDC9 KCNC1
PRKCH BRINP1 BHLHE22 CDK5 SMC3 MAPK1 PPP2R5C ACTR1B SLC22A13 RGS6 RPS6KC1 CAMK2N2 CALM3 TMEM132D DPP10 NAP1L5 SHISA7 PITPNM3 SYT3 PPP3CC SLC7A14 ASIC2 H3C8 MGAT5B RIMS4
NCOA1 EIF3H BARHL1 E2F8 ESPL1 DUSP6 GABRG2 TNR HES3 SLC39A12 VPS39 JAKMIP3 HAPLN4 KCNF1 FGF17 H3C15 GRM3 H3C13 H4C6 TSPAN7 PDCD7 SV2B AP3B1 CNTN2 UBR2
MAP2 STYK1 L3MBTL4 FRMPD4 PPP4R4 KIF5C ERICH3 NEFM SEC31B PACSIN1 PRKACG KCTD19 KLHDC1 VSTM2B ATN1 DHX38 NTRK3 ASCL1 GUCY1A2 MMD2 GRIN1 GRM4 CARNS1 HS6ST3 ACTR10
MAP1A JAKMIP1 SYT9 FNDC5 OGDHL PBK INA FAIM2 PCDHGA2 TCEAL6 TMEM132E RGS19 ASPM RYR3 NFYA H4C2 KCNA1 EIF3E TBR1 PSTK MCF2L VAMP7 MAN2C1 LRFN5 DCLK1
TEC DYRK1A CLTC KCNC3 DIRAS1 VPS52 GABBR2 CRY1 NELL2 BSN FSTL5 HTR5A PNPLA6 TMCC2 FBXL16 MRPL15 BUB1B-PAK6 H4C4 DDX18 ZNF592 SYT2 DDX50 PER2 VSTM2L CCDC177
ELP2 DUSP8 TMEM229A SLC6A7 RGS9 PPFIA3 PIP4K2C MYT1L NKAIN2 SCN8A NOVA2 PATL1 HMGCLL1 RASGRF1 TAFA5 A1BG-AS1 BTK ABCC8 USP2 EDC3 CABP1 DIRAS2 ARHGEF28 CACNA1A H4C8
NOVA1 SLC6A1 CHRM4 COPB1 EPHA8 SAR1A VPS11 MAPT RASSF10 CNTN1 KCNQ2 NAP1L2 CSDC2 SRRM4 TXLNB MAP3K13 DRD1 ACTN2 PPIAL4D GRIN2C TRIL LRP1B RFPL1 CTXN2 KCTD3
PLP1 SYNGR3 KCNT1 ANKS1B H4C12 PPIAL4G NUP88 BACE2 SLC4A10 ADCY8 KLC2 FAM163B POLR2A CPNE9 NONO SLC2A10 NRCAM SCN2A NAXE CALB2 TTBK2 VRK1 RAB3C MCPH1 PCDHAC2
RCAN2 GRIK4 TUBB2B GRM5 SYT7 DUSP15 CCDC85A VAMP2 GPR62 SEZ6L2 AMPH SLIT1 SYBU PCYT1A JPH4 POLDIP3 LY6H SCN3B SLC2A8 SYT16 KRT31 GRID2 RBFOX1 BTAF1 GABRE
ENPP5 PCP4 CLIP2 GRID1 SLC17A7 RASD2 CHRNB2 PPP4C FAT2 DNM3 H4C16 OLFM3 UNC119 CCNF YJEFN3 TDRD12 ETNPPL CAMK2A FRRS1L SLC6A17 FAM131B RGS7 SPAG5 HIPK4 ZNF132
KLHDC10 PPP2R2B DDX27 TSPYL1 RTN1 KRTAP5-2 PRIMA1 AGAP1 XRN1 CELSR2 AP4B1 SLC67A1 OTUD7A TET3 ABL2 DNM1 VPS41 RGS18 RBM4 MAP1LC3A NKX6-2 H3C3 HIVEP2 CBLN3 CAMKV
SYNDIG1L ATP2B3 GNB4 RGS2 HEPN1 SET CRB2 ZIC4 GNG13 PAK5 RANGAP1 PIP5K1A VPS18 TCERG1 STK38L GPR37 KIAA0319 RESP18 TUBAL3 GOLGA7B MEGF10 KCNK12 LMTK1 EIF4E1B PPP2R5E
PLK5 NCOA2 LHFPL4 SGK1 TSR1 ANO10 DMRTC1B DBX2 ENTREP2 PNMA2 PPM1L HNRNPA2B1 MATR3 MAG KCNIP4 TTC9B CERS1 TSSK1B GABRA1 AP3B2 CBLN2 MT3 POU3F3 CDC7 PPIF
CAPRIN2 ZNF536 LRRK1 NFASC SOD3 PIP5K1B PIP4K2B FXYD6 MAPK10 ANKRD40 NTSR2 PRMT8 RNF208 H4C5 BMS1 FXYD7 DVL2 PCDH19 TUBG2 NUP153 RBM45 CLIP3 CKMT1A CADM4 SST
VRK3 ZIC1 AMER3 CDK4 PIP5K1C IGLON5 RIPK4 TIMELESS MAP3K14 CDK5RAP2 CRHR2 NF1 LMO3 CRHR1 RGS4 RIOK2 RPL11 KIF17 H3-4 ATP2B2
